# AASDH

Organism: Homo sapiens
Source: miEAA, miRTarBase mature

microRNAs (5):
hsa-miR-3064-3p, hsa-miR-10b-5p, hsa-miR-4715-3p, hsa-miR-605-5p, hsa-miR-95-5p
